Adult-onset night blindness
Homo sapiens, Human Phenotype Ontology gene annotations

Inability to see well at night or in poor light with onset in adulthood.

Identifier: HP:0007830
Parent terms: is a Nyctalopia

Genes with this phenotype in their diseases (3):
- C1QTNF5 (C1q and TNF related 5): late-onset retinal degeneration (OMIM:605670)
- PRPH2 (peripherin 2): retinitis pigmentosa 7 (OMIM:608133)
- ROM1 (retinal outer segment membrane protein 1): retinitis pigmentosa 7 (OMIM:608133)
